Organism: Aspergillus nidulans FGSC A4
Source: Gene Ontology annotations
Aspect: biological process
Evidence codes: IBA biological aspect of ancestor; IEA electronic annotation; IMP mutant phenotype

Genes annotated directly (4):
- pyroA: involved in, IBA | acts upstream of or within, IMP PMID:10438537; IMP PMID:13040135; IMP PMID:14732264
- ANIA_06141 (putative pyridoxal 5'-phosphate synthase pyroB): involved in, IEA
- ANIA_02440 (ribose-5-phosphate isomerase RKI1): involved in, IEA
- ANIA_10290 (pyridoxamine-phosphate oxidase PDX3): involved in, IEA

GO term: pyridoxine biosynthetic process
The chemical reactions and pathways resulting in the formation of pyridoxine, 2-methyl-3-hydroxy-4,5-bis(hydroxymethyl)pyridine, one of the vitamin B6 compounds.
Identifier: GO:0008615
Synonyms: pyridoxine anabolism; pyridoxine biosynthesis; pyridoxine formation; pyridoxine synthesis
Parent terms: is a pyridoxine metabolic process; is a vitamin B6 biosynthetic process
